Organism: Candida dubliniensis CD36
Source: Gene Ontology annotations
Aspect: biological process
Evidence codes: IEA electronic annotation

Genes annotated directly (3):
- MAD2 (spindle checkpoint protein): acts upstream of or within, IEA
- BUB1 (protein kinase): acts upstream of or within, IEA
- IPL1 (aurora kinase): acts upstream of or within, IEA

GO term: meiotic spindle assembly checkpoint signaling
A signal transduction process that contributes to a meiotic spindle assembly checkpoint, that delays the metaphase/anaphase transition of a meiotic cell cycle until the spindle is correctly assembled and chromosomes are attached to the spindle.
Identifier: GO:0033316
Synonyms: meiotic spindle assembly checkpoint; signal transduction involved in meiotic spindle assembly checkpoint
Parent terms: is a meiotic spindle checkpoint signaling; is a spindle assembly checkpoint signaling
Child terms with annotated genes: meiosis I spindle assembly checkpoint signaling (2)
